# acromesomelic dysplasia, Hunter-Thompson type

Organism: Xenopus tropicalis
Source: Alliance of Genome Resources disease annotations
Evidence codes: IEA electronic annotation

An acromesomelic dysplasia that has material basis in mutation in AMDH gene which results in normal axial skeleton but fused bones in the located in hand or located in foot.

Associated genes (1):
- gdf5 (growth differentiation factor 5): implicated via orthology, IEA based on GDF5 (Hsa), Gdf5 (Mmu)

Identifier: DOID:0080051
Synonyms: acromesomelic dysplasia 2C; acromesomelic dysplasia 2C, Hunter-Thompson type; AMD2C; AMDH
Parent terms: is a autosomal recessive disease; is a acromesomelic dysplasia
